TG(18:2(9Z,12Z)/20:2n6/20:3n6)
Homo sapiens, Harmonizome dataset HMDB Metabolites of Enzymes

Link: http://www.hmdb.ca/metabolites/HMDB52654
Set type: metabolite
Association: protein-metabolite associations by manual literature curation
Measurement: association by literature curation

Genes (34):
APOA1, APOA4, APOA5, APOB, APOC3, APOE, CD36, CEL, CES1, CETP, CPT1A, CPT1B, CPT2, DGAT1, DGAT2, LIPA, LIPC, LIPE, LIPF, LIPG, LPL, MGLL, MOGAT1, MOGAT2, MOGAT3,
MTTP, P4HB, PLB1, PNLIP, PNLIPRP1, PNLIPRP2, PNPLA3, PNPLA4, SLC27A1
